Organism: Macaca mulatta
Source: Gene Ontology annotations
Aspect: biological process
Evidence codes: IEA electronic annotation

Genes annotated directly (1):
- NAA10 (N-alpha-acetyltransferase 10, NatA catalytic subunit): involved in, IEA

GO term: positive regulation of protein refolding
Any process that activates or increases the frequency, rate or extent of protein refolding.
Identifier: GO:1904592
Synonyms: up regulation of protein refolding; up-regulation of protein refolding; upregulation of protein refolding
Parent terms: is a regulation of protein refolding; is a positive regulation of protein folding
Regulates: positively regulates protein refolding
